Structure: ABprpppaaa
Species: Caenorhabditis elegans
Database: WormBase anatomy annotations
Description: embryonic cell
Identifier: WBbt:0006063
Parent terms: is a embryonic cell

Genes expressed here (6):
- egl-18 (Putative transcription factor egl-18): WBPaper00004833
- elt-6 (Transcription factor elt-6): WBPaper00004833
- F21D5.9 (C2H2-type domain-containing protein): WBPaper00040986 | enriched, WBPaper00061340
- fkh-4 (Forkhead box protein fkh-4): WBPaper00040986
- hcp-3 (Histone H3-like centromeric protein hcp-3): uncertain, WBPaper00005281
- ten-1 (EGF-like domain-containing protein;Teneurin-1;Tox-GHH domain-containing protein): WBPaper00025239

Genes expressed here: enriched, WBPaper00061340 (299):
Y37B11A.3, F10E9.11, srh-16, ref-2, C56A3.4, fbxb-91, skr-21, R07E5.11, sdz-21, C16B8.4, his-3, F40D4.17, clec-266, cash-1, flh-3, F07G6.8, ret-1, ebax-1, his-67, pei-2, Y54G11A.2, C30H6.9, taf-8, ces-2, F53A2.3,
Y50D7A.10, ifbp-1, F38A5.2, pph-6, tra-4, F52B5.7, lbp-3, Y54F10BM.9, ccm-2, kel-20, rars-1, sec-6, rhi-1, apx-1, fbxa-154, sws-1, lin-5, Y37A1A.3, F45G2.8, ceh-51, rin-1, T20F5.6, scbp-2, Y50D7A.8, C02F5.10,
unc-37, C24H12.1, msp-76, pid-5, unc-84, F41C6.6, his-68, R144.11, mnk-1, gadr-3, igcm-3, ZC308.4, fbxb-72, fbxb-37, cutl-9, F56H9.2, cdc-5L, C31H5.7, cgp-1, Y43E12A.3, C34D10.1, elpc-4, gcc-1, trr-1, F53F8.3,
Y92H12BR.3, hda-2, tam-1, fbxb-62, ekl-4, fmo-2, F54C8.7, clec-90, F58H1.7, C05E11.6, hrpa-1, R11G1.7, C17G1.5, ZK809.9, F49E11.2, Y45G5AM.7, hal-2, hil-2, vps-16, fbxa-83, cab-1, algn-13, enu-3.3, gdh-1, fbxb-75,
ilys-4, usip-1, ostf-4, nhr-16, unc-61, ekl-6, F36H5.13, secs-1, C36B1.14, K02B7.3, ung-1, Y37E3.30, F22B8.7, gex-2, hda-1, pdhk-2, C47D12.4, gad-1, W05B10.4, sto-1, cnd-1, cutl-16, try-5, phf-10, uev-3,
hrg-11.4, fog-2, gsox-1, ani-1, Y32F6A.4, ard-1, fbxa-153, tre-2, asd-1, C08F1.10, swsn-3, C53D5.5, H37A05.4, Y37E11B.7, txt-4, T05H10.8, T05A7.3, hcf-1, Y71A12B.12, ceh-6, K07A1.15, unc-6, dog-1, tut-2, cyp-31A2,
smrc-1, dhhc-8, pgp-4, zipt-15, die-1, skr-18, F37C4.6, F11C3.1, dhhc-10, aatf-1, T28B8.1, fbxb-15, F26F12.3, lin-7, H03G16.5, sec-61.A, F22D6.8, golg-4, che-12, F41C3.7, rsa-1, col-118, wshc-5, art-1, hex-3,
csn-1, F42G4.2, F36H5.4, H01M10.1, Y71F9AL.7, Y105E8A.14, nhr-11, Y43H11AL.1, nfyb-1, cdh-12, fubl-2, let-504, polh-1, T04H1.5, Y111B2A.12, hlh-2, lin-12, her-1, Y50E8A.5, gsk-3, T02E1.8, R11E3.2, ZK1058.3, ptp-3, C18D4.6,
fnci-1, F15D3.9, zfp-2, smf-1, F52C6.13, tsp-12, spe-45, F43C11.6, F25B3.5, mlst-8, F40G9.14, R04E5.9, Y43F8B.7, C31H5.4, ZK632.10, rpb-4, F40F9.3, attf-4, F38A1.8, plx-2, fbxb-66, dgn-1, vrk-1, aak-1, gale-1,
cif-1, fbxb-13, gldi-4, F15D4.5, tag-196, dhps-1, mafr-1, F32H2.10, Y59A8B.24, chaf-1, picc-1, F40G9.6, ZC449.1, csa-1, C09F9.1, F26F4.5, Y7A5A.6, bra-1, fbxb-78, pzls-1, pinn-4, C07E3.10, C03B1.7, nlp-68, R13A1.10,
R05D7.7, fbxb-56, F14E5.8, fbxa-218, fbxl-2, Y17G9B.5, F40G9.5, piki-1, F14H12.3, E04F6.9, polk-1, mus-81, F43C11.10, K09C8.2, F49C5.10, ZK930.4, ZK524.4, his-30, tsp-21, F40G9.15, daf-1, rib-2, Y69A2AR.32, lron-11, ZK795.3,
plag-15, M03C11.3, Y106G6H.16, F56G4.6, sup-26, srlf-24, ctsa-1.1, F28H1.1, mif-2, C07D10.5, acr-14, E01G4.5, ceh-38, T22C8.4, ZK354.3, F23B12.4, fkb-6, dph-1, swsn-6, ceh-99, tli-1, R04F11.3, sdz-10, Y92H12BM.1
